Kidney-type arginase (ARG2)
Therapeutic Target Database, clinical trial target

Gene: ARG2
Synonyms: Non-hepatic arginase; Human penile arginase; Arginase II; ARG2
Class: Carbon-nitrogen hydrolase
EC number: EC 3.5.3.1
Function: May play a role in the regulation of extra-urea cycle arginine metabolism and also in down-regulation of nitric oxide synthesis. Extrahepatic arginase functions to regulate L-arginine bioavailability to NO synthase. Since NO synthase is found in the penile corpus cavernosum smooth muscle, the clitoral corpus cavernosum and the vagina, arginase II plays a role in both male and female sexual arousal. It is therefore a potential target for the treatment of male and female sexual arousal disorders.

Drugs by highest clinical status
Investigative: N-hydroxy-nor-L-arginine (inhibitor); S-(2-boronoethyl)-L-cysteine (inhibitor)
